cellular response to starvation
Homo sapiens, Harmonizome dataset GO Biological Process Annotations 2025

Any process that results in a change in state or activity of a cell (in terms of movement, secretion, enzyme production, gene expression, etc.) as a result of deprivation of nourishment. (Gene Ontology, GO_0009267)

Link: http://amigo.geneontology.org/amigo/term/GO:0009267
Set type: biological process
Association: gene-biological process associations from curated gene annotations
Measurement: association by literature curation

Genes (142):
- AKR1C3 (aldo-keto reductase family 1 member C3)
- ARHGEF7 (Rho guanine nucleotide exchange factor 7)
- ASNS (asparagine synthetase (glutamine-hydrolyzing))
- ATF4 (activating transcription factor 4)
- ATG14 (autophagy related 14)
- ATG5 (autophagy related 5)
- ATG7 (autophagy related 7)
- ATXN3 (ataxin 3)
- BECN1 (beclin 1)
- BECN2 (beclin 2)
- BHLHA15 (basic helix-loop-helix family member a15)
- BMPR2 (bone morphogenetic protein receptor type 2)
- BUB1B-PAK6 (BUB1B-PAK6 readthrough)
- CARTPT (CART prepropeptide)
- CASTOR1 (cytosolic arginine sensor for mTORC1 subunit 1)
- CAV1 (caveolin 1)
- CDPF1 (cysteine rich DPF motif domain containing 1)
- CHKA (choline kinase alpha)
- CLEC16A (C-type lectin domain containing 16A)
- CPEB4 (cytoplasmic polyadenylation element binding protein 4)
- DEPDC5 (DEP domain containing 5, GATOR1 subcomplex subunit)
- EHMT2 (euchromatic histone lysine methyltransferase 2)
- EIF2AK2 (eukaryotic translation initiation factor 2 alpha kinase 2)
- EIF2AK3 (eukaryotic translation initiation factor 2 alpha kinase 3)
- EIF2AK4 (eukaryotic translation initiation factor 2 alpha kinase 4)
- EIF2S1 (eukaryotic translation initiation factor 2 subunit alpha)
- ELAPOR1 (endosome-lysosome associated apoptosis and autophagy regulator 1)
- FASN (fatty acid synthase)
- FBF1 (Fas binding factor 1)
- FLCN (folliculin)
- FNIP1 (folliculin interacting protein 1)
- FOXO1 (forkhead box O1)
- FOXO3 (forkhead box O3)
- GABARAP (GABA type A receptor-associated protein)
- GABARAPL1 (GABA type A receptor associated protein like 1)
- GABARAPL2 (GABA type A receptor associated protein like 2)
- GAS2L1 (growth arrest specific 2 like 1)
- GCGR (glucagon receptor)
- GCN1 (GCN1 activator of EIF2AK4)
- GPR155 (G protein-coupled receptor 155)
- HNRNPA1 (heterogeneous nuclear ribonucleoprotein A1)
- HSPA5 (heat shock protein family A (Hsp70) member 5)
- HSPA8 (heat shock protein family A (Hsp70) member 8)
- IFI16 (interferon gamma inducible protein 16)
- IMPACT (impact RWD domain protein)
- INHBB (inhibin subunit beta B)
- ITFG2 (integrin alpha FG-GAP repeat containing 2)
- JMY (junction mediating and regulatory protein, p53 cofactor)
- KAT5 (lysine acetyltransferase 5)
- KICS2 (KICSTOR subunit 2)
- KLF10 (KLF transcription factor 10)
- KPTN (kaptin, actin binding protein)
- LAMP2 (lysosome associated membrane protein 2)
- LARS1 (leucyl-tRNA synthetase 1)
- LRRK2 (leucine rich repeat kinase 2)
- MAP1LC3A (microtubule associated protein 1 light chain 3 alpha)
- MAP1LC3B (microtubule associated protein 1 light chain 3 beta)
- MAP1LC3B2 (microtubule associated protein 1 light chain 3 beta 2)
- MAP1LC3C (microtubule associated protein 1 light chain 3 gamma)
- MAP3K5 (mitogen-activated protein kinase kinase kinase 5)
- MAPK1 (mitogen-activated protein kinase 1)
- MAPK3 (mitogen-activated protein kinase 3)
- MAPK8 (mitogen-activated protein kinase 8)
- MCU (mitochondrial calcium uniporter)
- MFSD2A (MFSD2 lysolipid transporter A, lysophospholipid)
- MICU1 (mitochondrial calcium uptake 1)
- MIOS (meiosis regulator for oocyte development)
- MTMR3 (myotubularin related protein 3)
- MTOR (mechanistic target of rapamycin kinase)
- MUSK (muscle associated receptor tyrosine kinase)
- MYBBP1A (MYB binding protein 1a)
- NPRL2 (NPR2 like, GATOR1 complex subunit)
- NPRL3 (NPR3 like, GATOR1 complex subunit)
- NUAK2 (NUAK family kinase 2)
- NUPR2 (nuclear protein 2, transcriptional regulator)
- PAK4 (p21 (RAC1) activated kinase 4)
- PCSK9 (proprotein convertase subtilisin/kexin type 9)
- PDK4 (pyruvate dehydrogenase kinase 4)
- PICK1 (protein interacting with PRKCA 1)
- PIK3C3 (phosphatidylinositol 3-kinase catalytic subunit type 3)
- PIK3R4 (phosphoinositide-3-kinase regulatory subunit 4)
- PKN1 (protein kinase N1)
- PKN2 (protein kinase N2)
- PLIN2 (perilipin 2)
- PLIN3 (perilipin 3)
- PMAIP1 (phorbol-12-myristate-13-acetate-induced protein 1)
- PPARA (peroxisome proliferator activated receptor alpha)
- PRKAA1 (protein kinase AMP-activated catalytic subunit alpha 1)
- PRKAA2 (protein kinase AMP-activated catalytic subunit alpha 2)
- PRKAG1 (protein kinase AMP-activated non-catalytic subunit gamma 1)
- PRKAG2 (protein kinase AMP-activated non-catalytic subunit gamma 2)
- PRKAG3 (protein kinase AMP-activated non-catalytic subunit gamma 3)
- PRKCH (protein kinase C eta)
- PRKD1 (protein kinase D1)
- RALB (RAS like proto-oncogene B)
- RIPOR1 (RHO family interacting cell polarization regulator 1)
- RNF152 (ring finger protein 152)
- RPTOR (regulatory associated protein of MTOR complex 1)
- RRAGA (Ras related GTP binding A)
- RRAGB (Ras related GTP binding B)
- RRAGC (Ras related GTP binding C)
- RRAGD (Ras related GTP binding D)
- RRP8 (ribosomal RNA processing 8)
- SAMTOR (S-adenosylmethionine sensor upstream of mTORC1)
- SEH1L (SEH1 like nucleoporin)
- SESN1 (sestrin 1)
- SESN2 (sestrin 2)
- SESN3 (sestrin 3)
- SFRP1 (secreted frizzled related protein 1)
- SH3GLB1 (SH3 domain containing GRB2 like, endophilin B1)
- SIRT1 (sirtuin 1)
- SMDT1 (single-pass membrane protein with aspartate rich tail 1)
- SREBF1 (sterol regulatory element binding transcription factor 1)
- SREBF2 (sterol regulatory element binding transcription factor 2)
- STK24 (serine/threonine kinase 24)
- STK26 (serine/threonine kinase 26)
- SUV39H1 (SUV39H1 histone lysine methyltransferase)
- SZT2 (SZT2 subunit of KICSTOR complex)
- TBC1D7 (TBC1 domain family member 7)
- TBL2 (transducin beta like 2)
- TFEB (transcription factor EB)
- TP53 (tumor protein p53)
- TRIM32 (tripartite motif containing 32)
- TSC1 (TSC complex subunit 1)
- TSC2 (TSC complex subunit 2)
- TTC5 (tetratricopeptide repeat domain 5)
- USP33 (ubiquitin specific peptidase 33)
- VPS41 (VPS41 subunit of HOPS complex)
- WDR24 (WD repeat domain 24)
- WDR45 (WD repeat domain 45)
- WDR45B (WD repeat domain 45B)
- WDR59 (WD repeat domain 59)
- WIPI1 (WD repeat domain, phosphoinositide interacting 1)
- WIPI2 (WD repeat domain, phosphoinositide interacting 2)
- WRN (WRN RecQ like helicase)
- XBP1 (X-box binding protein 1)
- XPR1 (xenotropic and polytropic retrovirus receptor 1)
- YME1L1 (YME1 like 1 ATPase)
- YWHAG (tyrosine 3-monooxygenase/tryptophan 5-monooxygenase activation protein gamma)
- YWHAZ (tyrosine 3-monooxygenase/tryptophan 5-monooxygenase activation protein zeta)
- ZC3H12A (zinc finger CCCH-type containing 12A)
- ZFYVE1 (zinc finger FYVE-type containing 1)
